Transcription factor: NAM (AT1G52880) (part 2 of 2)
Species: Arabidopsis thaliana
Database: AGRIS AtRegNet

DAP-seq targets, PMID 27203113, continued:
AT5G24355, CYC3B, WAK3, AT4G28811, AT3G28370, DOF2, AT4G18180, GGPS2, NMNAT, TPS2, CML41, SAC9, AT1G13605, NAC085, NAC048, CHX17, AT2G22795, MRH6, AT5G58510, EMB2744, AT1G67328, MIOX4, AT5G07640, AT1G29810, AT1G52210,
NPH3, AT2G26360, AT2G34820, PERK14, LBD18, AT2G40205, AT4G38860, AT3G15518, AT5G05180, AMR1, AT1G15860, NDT1, AT1G04970, NST1, AT4G33040, CHX14, FOLB2, AT3G53270, AT1G73980, AT2G04540, AT5G40750, AT3G13686, AT5G25420, AT4G19730, AT3G57700,
WRKY26, TRFL7, AT3G43230, PDCB4, AT1G29660, CYP71A26, ATSPS4F, AT2G14288, BIM2, ABCG39, AT5G07980, HSFA6A, APS1, IGMT4, AT5G44960, AT3G26010, KUP10, AT4G19645, TPP, ARR4, ESP4, HIP1, AT3G52320, PMAT2, BTS,
FBR12, AT3G24517, AT5G17080, AT5G11410, CSLD3, AT1G65720, EXPA9, PAP8, LCR81, AT1G22065, AT4G16146, AT3G49950, AT5G02420, AT3G13940, ACD6, AT1G06120, AT3G44050, ABCB17, AT1G52810, DRH1, AT2G15910, GOX1, AT5G03870, AT4G03090, AT5G47920,
REV, NCED3, AT3G25430, AT1G60630, OTP80, AT3G46570, TRFL4, AGL83, AT5G60010, CYP71B10, AT3G22345, AT1G64107, AT1G37110, AT4G30990, AT1G04990, TPS03, AT1G73390, DYT1, AT2G19060, SWEET3, AT2G32430, AT2G35290, AT4G19580, EXT4, AT3G16070,
AT1G55360, AT5G35830, AT3G47050, AT5G51180, UGT84A3, LEJ2, WAG2, AT5G22460, AT3G58210, PAE2, AT2G48060, DMR6, AT2G04580, SKS2, AT3G25260, TERT, AT1G35537, AT1G74530, AT3G09160, AT1G55840, AT3G03270, AT3G49230, ATBETAFRUCT4, AT5G17233, AT4G30790,
AT3G60710, AZG1, CLE2, ALDH2C4, AT5G57510, ZDS, AGL20, AT5G14700, WNK1, AT5G58810, PSB29, ACHT2, MUR4, AT4G26580, AT1G65050, AT1G25300, BGLU35, AT5G06130, AT5G27900, AT4G20190, AT5G57580, emb2742, ATL1F, AT1G73750, AT1G54955,
AT2G37020, HKT1, AT4G05240, 4CL1, AT4G37860, AT3G44005, AT2G18540, AT3G06770, ABCF5, AT5G44360, AT4G26390, D2HGDH, AT4G30150, AT2G42370, RBL4, AT1G64830, AT4G19220, AT1G25275, AT3G15830, ANAC087, AT5G37170, AT1G35180, BOR1, AT4G30250, TH7,
AT2G42180, AT3G15120, KNAT3, TGA3, AT4G35820, AT1G77730, AT1G80580, ERD7, AT5G58150, NRPB8B, PGSIP3, AT1G08120, AT5G39480, AT1G21010, HAOX1, AtS40-3, AT1G35490, AT3G45577, AT1G02770, GPAT3, SSL4, AT1G18550, FKBP53, UCN, AT5G56260,
AT3G08980, PDV1, YSL6, AT4G24440, XRCC2, Cand7, AT2G03990, AT3G42180, ACT9, ZPR1, DABB1, AT3G45730, RTFL12, RLP50, AT5G37570, AT4G31660, AT1G76460, XERO1, AT2G16670, NAC100, RABA1d, AT3G05932, AT2G44130, LOX5, bZIP43,
DOT4, AT5G55800, CYP96A3, AT1G61270, AT3G13350, AT3G09830, CLPR1, AT3G61755, KCS7, SWEET10, AT3G43250, AT1G71240, AT5G13720, PCB2, AT5G52552, ALPHA-VPE, AT5G59190, ZIFL2, ADS1, AT4G15450, AT3G11150, AT3G02500, AT4G30240, ADC2, AT5G01890,
HESO1, AT4G13070, AT3G19615, AT1G28304, DEG3, AT3G48630, AT5G28637, AT3G04890, AT1G07210, AT1G31960, AT2G16990, AT2G24592, AT5G37732, AT4G33670, SSL2, PEN2, AT2G01580, TPPD, IAMT1, ALD1, GC1, AT4G26490, MYB32, AT1G21520, AT5G28470,
AT5G05250, AT4G16460, AT1G56400, AT1G27461, AT1G35350, AT4G35670, GAD5, GH3.17, PRXCB, NPQ7, ABA3, AT1G62310, AT1G70780, AT5G43590, AT5G50423, APC11, STN7, AT1G24200, UMAMIT45, ATG6, AT2G28590, FPF1, SMC6A, AT5G62340, AT5G49750,
MIR164c, AT5G20840, AT2G18980, STR18, AT3G45638, AT4G13885, CYP94C1, HB53, AT1G70360, AT1G04780, AT1G52120, NDL3, AT3G10580, ATMRK1, AT2G04480, NDB4, AT3G52680, AR781, SAF1, AT3G26540, XGD1, AT5G07710, AT3G47342, AT1G80831, AT3G27420,
BRCC36A, AT1G21440, UGP2, AT1G60160, BGLU46, AT1G68160, PES1, SUS6, AT4G33160, scpl18, AT3G55890, AT3G47341, PWD, AT1G62480, RAD23C, AT1G03390, AT1G07615, AT1G44707, bZIP1, BBX9, AT3G06410, AT1G56020, TPR2, AT4G00975, AT2G47550,
AT5G65207, GL3, CSLB02, PCL1, KIN10, LRR XI-23, AT1G44830, AT3G21040, OBF5, VPS24.2, AT3G55720, PDF2.1, LRX2, AT5G24210, AT3G60450, AT5G50130, AT2G24550, AT1G62766, SIP3, AGD4, AT2G40350, AT1G13510, APRR2, AT5G03495, AT3G16560,
FSD3, NAC057, AT4G22490, AT1G55280, AT1G69420, LACS1, AT1G33090, AT2G31240, AT5G19640, AT4G22120, AT3G51890, GLU1, AT1G66820, ASD2, STY1, AT4G12580, AT4G10955, AT1G71370, AT4G20480, bHLH093, AT1G63720, NET2D, AGD2, AT5G41170, GA2OX6,
AT2G34750, AT5G58660, AT4G28350, CAT3, BETA-VPE, ATMYC1, NIG1, CNX2, PIMT1, AT5G16567, SUT2, AT4G08160, AT5G11660, AT5G40040, OVA6, AT2G23880, BRH1, ROPGEF7, AT5G39861, AT5G16200, CYP709B1, PD1, ORP4C, COAD, AT3G27110,
MOT2, AT2G01023, AT5G17700, AT1G29960, AT1G07728, TLP-3, AT3G20640, AT1G27300, LSH5, VPS28-1, NUDT10, CYP714A1, AT2G43610, CalS7, AT3G46210, AT1G07470, ABCG17, SAE2, NET1A, AT4G22820, UBP14, BCCP2, MAM1, AT5G65860, LSH4,
AT2G16730, BGLU10, DRS1, AT3G24200, PATL1, CEP1, ZKT, AT1G56120, MLP-300B, ATG2, AT4G26990, AT5G01732, AT5G19700, AT1G28020, AT1G49032, AT3G57710, ATCHX1, AT1G17345, LCR30, PIP1;4, AT5G13610, AT1G33709, AT3G23550, UMAMIT22, AAP5,
LEW3, AT1G10455, AT3G05980, AGO7, UGT85A7, BTF3, BBX21, GUN1, AT5G67540, UGT75B1, AT4G35850, AT1G55210, TXR1, AT1G58248, AT4G39140, RALFL33, AT1G31400, AT3G03890, FUR1, LOG5, WRKY61, ZFP2, AT4G17908, MIR173, AT2G36930,
AT1G20967, MIR163, AT1G04090, AT5G65500, AT1G78060, AT1G65550, AT2G20970, AT5G24070, AT4G30970, AT4G32000, AT2G30830, BIR6, GFAT, MSL5, AT3G51870, ABCG19, AT3G48380, AT5G44250, RK3, AT4G30260, AT3G11300, PEPR1, AT3G42434, AT5G47635, RTFL22,
SPPL4, PAR1, AT1G62410, AT1G56555, LEA18, CAMBP25, AT3G49220, AT2G16460, AT3G33058, AT5G12010, BRXL1, AT4G01150, GRXS13, scpl29, AT3G14060, AT2G17300, GONST2, SZF1, WES1, AT2G22942, AT3G07940, NAC083, UMAMIT29, LAX2, AT1G13680,
CYT1, AT3G21680, GLOX1, AT5G41685, AT1G80150, SCRL27, AT1G34520, AT3G22415, AT4G18860, AT3G16200, AT3G55665, CORI3, AT3G54680, AT1G54095, AT1G51870, SERPIN1, AT2G36510, ASHR2, AT4G27840, CHX25, AT2G05720, AT3G59270, AT5G24430, AT5G67430, PTM,
AT3G19025, AT5G46640, AT3G05270, AT1G72410, AT5G26622, AT2G37870, AT3G21810, ABA2, MIOX2, AT2G34655, sks10, AT3G19370, AT5G57710, AT2G40233, NFXL1, AT1G23270, IAA14, AT5G18910, CSLG2, AT5G42610, TAF11, BSK1, AT4G32420, AT4G19530, AT3G11600,
AT3G42148, AIRP2, STP1, AT1G23200, GPDHp, SRS5, IQD1, EIF4G, AT5G60130, AT1G10640, NF-YC8, AT2G20030, AT1G75640, PFA-DSP2, AT1G52695, HIPP21, AT1G50760, AT2G41380, AT2G40820, MEE66, AT1G50870, AT1G07120, AT1G21300, FBH4, AT1G54890,
AT2G40450, RBCS3B, PE11, AT3G05350, THAS1, AT4G17100, AT1G36500, AT2G25950, ASY2, UGT74F2, PMDH1, AT1G62981, AT4G20450, AT1G67855, HAT3.1, AT5G44630, AT5G65380, AT5G22920, CYP76C2, AT5G49334, AT1G11770, AT2G36180, AT3G45810, AT5G65533, AT3G21710,
SMO2-1, AT3G12020, ACX1, TET14, MLO9, SCL1, CYP96A4, AT4G16748, AT1G06990, CLPX, AT5G50940, AT4G00750, AT1G67865, AT1G66480, PUCHI, FUS3, AT1G29110, GALS3, AT1G13310, AT2G37150, AT1G28700, AOX1D, MYB79, AT3G50651, AIG2L,
DTX35, FTRA1, AT3G24760, AT4G15590, PRMT10, SNL6, AT5G02460, AT2G38370, AT2G23790, WAG1, GRF7, AT5G37320, AT1G69910, AT1G50590, ERF11, NAKR3, AT4G30030, ERD6, RK2, PAL3, EXPB1, AT4G11860, AT3G22970, ELI3-1, AT3G63070,
KICP-02, AT1G47730, AT2G43140, AT4G00895, BZIP25, HDG8, TSA1, ARP1, UBQ14, HEXO3, IAA13, AT5G03480, AT3G59260, CRK24, AT5G35580, AT4G39955, AT1G80130, EMB1793, BOR5, BEH3, AT2G17050, AT3G21338, AT3G05620, AT5G51580, AT3G63006,
RTFL5, AT2G47200, NRPD1A, SR30, AT3G51070, AT1G68238, VIP4, ANT1, PNG1, AT4G17713, AT1G27921, AT1G76450, AT3G47400, AT1G25370, AT5G60070, AT3G14380, RIPK, ILR3, EXT3, AT2G28200, BHLH100, AGL6, AT4G28650, AT4G36420, AT3G20980,
AT5G51795, AT1G67780, FLA12, SK19, UMAMIT33, RSW10, AT4G23090, AT2G25697, AT2G03740, AT3G53940, HAI1, LUG, bHLH121, MYB61, SRO4, AT2G47740, AT5G65040, AT1G33811, AT1G70720, AT4G31890, AGL41, ADPG1, AT3G48450, AT5G45085, AT5G50290,
AT2G36240, CKX2, AT1G20132, AT1G06923, AT4G39795, LTI65, FIM1, AT3G60980, AT1G42980, AT1G68780, AT5G58950, CLPR4, AT1G08910, AT5G09850, MYB109, TOP1ALPHA, AT5G13225, MCA2, AT5G49525, AT1G49900, AT2G14840, AT3G22133, SPD1, AT4G31470, PHT1;3,
GSL03, AT2G25520, AT5G03820, LINC3, ABCG4, AT5G27920, UGT84A2, NCED2, DEAR3, AT2G46420, PHS1, CLPB2, GLYI7, NAT8, AT1G33440, ELF5A-3, AT3G07500, FMO1, WRI1, AT3G08670, AT1G29730, AT2G23450, AT1G76590, MYB119, ABCA2,
AT5G19090, AT4G14530, AT5G25280, ALDH7B4, BGAL17, SCPL34, AT5G19940, AT1G80250, GRF3, CLE4, AT3G32040, ERF104, AT3G55240, AT4G01960, AT2G16530, PRA1.A3, GH9C3, AT5G17350, AT3G09480, FAD6, AT3G56580, AT5G25600, AT1G21140, FRUCT5, AT5G60520,
PTF1, GSO1, PRMT4B, AT3G11280, COBL2, MIR851, CYTC-1, PDK, XTH11, AT4G36648, HINT4, CYP72A7, AT1G47570, AT4G02880, MEMB12, AT2G34840, ACBP2, AT5G08391, ACT12, AT3G07030, AT1G70970, AT5G66800, AT5G11990, AT4G34670, AT1G70880,
NRPE3B, IAA8, AT1G06860, CW14, RTFL1, AT1G11210, AT1G65780, ATLIG4, AT2G31090, AT3G05760, AKR4C8, ABCC5, SHV2, AT4G01535, AT4G20820, AT2G27389, AT4G17580, AT4G02320, AT2G47790, LOV1, CP33, AT3G04590, AT1G06580, ABA1, AT1G49920,
AT1G51355, SK8, GXM2, DGK6, AT1G05330, AT3G04300, AT3G05640, RPN10, AT1G43005, AT5G52272, RTFL13, CLL1, EXPA16, AT1G30050, AT4G25620, EMB2820, AT1G32460, GILP, AT1G19230, LFY, AT3G29330, AT1G64800, AAO3, AT5G01320, NAGS1,
HPT1, GolS5, AT1G57860, AT1G66345, AT1G09290, AT3G51390, EDF3, AT1G52560, VEL1, AT2G26030, AT1G14240, AT5G49040, HDH, AT3G48760, AT4G34412, GLY3, AT5G35690, AT1G26800, AT5G19729, AtMYB103, AT1G02080, CDKC;1, SGR2, CYP735A2, AT1G79010,
AT5G16900, APK1A, CYP706A3, AT1G31720, AT1G21400, AGO3, AT5G23027, XYL4, AT2G39320, VPS35C, SDG4, EMB1030, PPOX, AT5G45950, AT4G38760, CYP705A5, AT4G25719, AT2G29340, MIR397a, GILT, AT4G02190, AT4G40070, ABCG22, AT5G51500, NIMIN1,
IRX1, AT5G06470, AT1G60150, AT1G17780, AT1G50330, MC4, AT2G29820, AT2G34200, AT2G02370, AT2G34320, TAF4B, AT3G59200, AT3G56360, PHT1;2, GIP2, SPK1, AT3G50230, AT5G65660, AT2G41225, UGT74D1, ARF17, AT4G11290, AT1G51802, ddf2, AT5G43790,
AT4G21437, AT1G48060, AT1G22570, AT3G43825, AT1G72700, MAKR6, AT1G75760, AT2G17477, AT5G52890, AT3G49150, ARI5, AT2G37820, DELTA-VPE, AT5G37970, AT5G16010, WAKL10, PAI3, AT2G22426, TT4, AT3G12180, GHR1, EGL3, AT1G61160, AT2G44830, AT1G62690,
PUT1, AT1G26100, AT1G76290, NHX6, CNX7, RECA3, AT5G41310, HIS1-3, AT1G24212, AT1G26660, AT5G64110, CIP1, BGLU31, AT5G18525, ETT, EGY2, GH9B15, AT4G18425, AT2G33490, SAT32, AT1G69030, XIH, AT3G22410, MYB120, WRKY13,
HAK5, EMB1080, OTP51, AT2G22270, RH8, AT1G10730, CDS4, BBX28, AT1G80280, NAC042, AT3G45965, AT1G18830, VTI1B, AT1G33660, AT5G01215, CYP97B3, RPS4, ATCSA-1, HR4, ILL5, AT5G07820, SAUR36, AT1G34530, GRP9, EXO70H1,
PDE345, AT5G27140, SK13, AT2G29430, ERF8, AT4G17245, HTB2, AT1G55290, AT3G23145, AT1G60370, IDL3, AT1G34470, AT1G61660, AT5G16240, AT3G18282, AT1G19840, AT1G26798, bHLH38, PAP2, OCT1, AT1G10180, TCH2, AT5G26080, AT1G68410, AT1G60520,
MAPKKK20, BT3, AT5G50340, AT4G36268, AT1G76610, AT1G31380, ARP8, AT5G67200, AT1G74580, AT3G24230, KINESIN-13A, AT3G13700, 3BETAHSD/D1, AP4.3A, SFP1, MYB53, AT4G32020, KNAT6, AT2G38010, AIG1, UMAMIT28, AT2G04490, KCS16, CRC, GAE3,
AT2G42955, AT3G45490, RLP49, AT3G55180, AT1G57850, AT3G53640, AT3G49040, TGA7, LBD37, AT1G05340, AT2G32235, AT2G02400, AT2G43340, FQR1, AT1G15900, AT2G36090, VHA-E3, DEG15, AT4G13110, EMF1, ATCTH, FATB, TBL11, AT1G63060, AT1G28260,
AT5G48510, AT4G29960, AT1G27710, RBL10, MCT2, EXL6, PUB12, SBP3, AT4G03030, DPE1, UPS1, TPPI, AT1G75870, NAC090, AT2G04570, AGL87, AMY1, AT4G15755, AT2G44070, BGLU34, AT1G75090, CAX3, AT5G65520, AT2G13542, AT1G55207,
DOGT1, MEE45, ZIP11, AT1G73950, AT1G51210, AT5G23690, AT5G31821, AT4G14260, TIP2, AT3G62590, EXLA1, AT4G09965, AT5G11090, AT3G10240, AT4G18670, AT1G54380, AT1G15970, MYB74, AT3G23160, AT2G37910, CLE45, AT1G19880, MYB70, AT5G07790, AT4G23103,
AT4G38250, AT3G15040, AT1G60010, AT5G05910, AT2G47530, CDG1, AT1G76250, PEPKR2, AGD1, AT3G24490, ATG8B, AT5G57730, NOGC1, PAL1, AT2G01820, AT1G30925, bHLH071, PME2, AT5G19170, AT2G08986, AT5G35805, AT5G53220, AT1G51402, AT1G13160, SKS6,
AN3, AT5G37490, AT5G37650, TBL4, BGLU11, AT3G60520, LUL3, NIP5;1, AT3G18500, AT1G08580, AT5G46900, AT5G20160, AT1G69860, AT4G17650, BT4, KCS12, NBP35, CIP8, GGT3, AT5G56975, AT1G49230, AT5G59900, AT1G27670, AT2G01610, AT4G29970,
CESA1, AT2G35750, ATSPO11-1, AT2G44120, AT2G03410, AT3G02320, OWL1, RWA3, AT4G33620, AT4G12735, RAD51, AT4G37553, AT1G71150, AT1G55700, AT3G33055, AT1G29650, WAKL6, AT2G24580, GDPD2, AT2G41231, ATPMEPCRC, AT5G04760, AT1G61890, AT1G31390, RABE1c,
AT4G16105, AT5G37840, KING1, AT3G49055, SMT3, AT1G28390, NAC003, AT1G29760, TRH1, AT2G19920, AT5G52390, AT1G12064, MKP1, EXO70A2, RLM1, BIP3, PUM24, AT1G18360, MEE16, AT1G65950, AT5G15190, FACE2, RLP21, EXPA14, RGF2,
AT1G53370, AT2G28390, AT1G46840, FAF2, AT1G16560, AT1G61880, AT1G19330, AT1G61430, EMB1144, AT5G49350, PIF4, AT3G08640, AT3G23245, AT1G47530, TAS3, AT1G52820, CIL, AT3G13070, AT5G52660, AT1G65560, FZL, AT4G14345, AT3G58193, SSP5, AT5G49600,
AT3G26100, ASP3, AT2G17930, BETAG4, MYB17, AT3G24250, AT3G45120, AT1G78850, AT2G24750, ALDH10A9, AT5G18130, WRKY23, AT5G48540, AT5G45200, ARF19, AT3G52440, HIR2, CLE9, AT5G54400, MYB92, AT3G46186, AT2G29860, AT1G63640, AT5G45530, AT4G15700,
AT5G39000, BOB1, PHR1, AT3G07280, AT5G24450, ABCE3, ATSMC2, MGH3, AT3G25590, PSK5, LPR2, AT3G18560, AT4G15040, AT1G67240, AT1G50750, AT5G46610, AT2G16310, AT5G03795, CRF6, iqd32, AT1G31000, ASD1, FLA15, BPS1, CPFTSY,
AT2G42990, AT4G34600, CST, AT3G50695, AT1G42924, GSL1, GLP5, WAK4, ASG3, TPS10, AT2G18860, MSL2, AT3G06780, AT1G76940, NAC046, AT1G77910, AT1G62370, STP2, AT3G59110, AT4G22530, AT1G47610, DJ1A, emb1692, AT2G44670, ALDH11A3,
RBOH F, AT2G12646, AT1G62970, AT1G10400, LRL1, AT1G48598, SCO1, AT1G66190, AT3G07150, AT1G16950, AT1G67600, BES1, AT4G28088, AT1G44760, AT4G17700, AT1G74490, AT3G27328, CHX6A, AT4G28570, AT4G33150, AT4G19720, AT1G18390, AT5G57080, LPP4, BCA6,
GME, AT4G21580, YSL4, AT1G03960, AT2G18193, AT5G43120, PAP17, scpl48, AT2G18420, AT2G26750, UKL2, MAA3, AT3G56880, UMAMIT34, AT5G60390, AT2G12320, AT5G43405, BRXL4, LNG2, AT4G31830, RTFL6, AT1G79120, AT5G14940, BUB3.1, AT5G18590,
AT5G23710, AT5G09630, AT4G34265, AT2G45300, Hsp89.1, AT1G05020, AACT1, AT4G27900, AT1G51030, PME61, KAC1, AT1G56423, AT4G05380, SKIP5, AT2G18570, AT5G21105, RHS19, AT4G23760, AT1G67910, AT1G76360, GC2, DELTA-OAT, AT3G51440, HSFB4, DBR1,
XND1, AT3G13433, PLL3, AT2G19880, AT3G41979, POR C, BAM3, AT2G16592, AT1G15940, BGLU32, RD19, AT2G33370, AT2G34110, AT1G77160, XRN4, AT1G30016, RHA2A, AT4G36245, EMB2730, AT1G69760, NTT1, AT4G22800, AT1G26640, CHR38, AT3G25290,
AT3G06280, AT5G24100, AAPT2, AT3G01710, PRXIIF, ATL5, AT3G19970, MYB82, AT3G13500, AT1G67690, AT3G22968, MGP, AT4G16447, SAL2, AT3G46070, AT2G46192, SFH12, AT1G71460, AT1G65875, AT5G37000, AT1G72430, AT2G03380, BG1, AT2G36730, AT3G50123,
AT3G29195, LOG8, AT1G62530, UNE1, AT4G25680, FLA21, AT1G23070, TBL6, PIN6, NRPA1, AT1G16510, UTR2, TKPR2, SWEET7, HXK2, AT5G51670, AT1G08040, PETE1, AT4G35030, AT1G05990, PDF1.5, AT2G19460, AT3G25190, AT5G08720, RGL3,
AT1G24430, GSNAP, AT2G35730, DREB19, AT3G53190, AT3G26539, ERF38, AT3G53840, XF1, PRMT11, AT1G22460, MBP1, AT5G64395, AT3G46260, AT1G29020, AT5G44470, AT3G27090, WRKY25, AT1G48230, AT4G17790, RLP36, PGLCT, AT1G76600, AT1G53180, AT4G19820,
NAP12, AT3G44400, MYB85, AT3G50665, AT2G06045, AT3G57010, AT3G51325, scpl50, AT2G26160, AT3G46360, TIF3B1, AT5G05450, AT1G31772, PYL11, BXL1, PYE, RCAR1, AT2G36950, AT3G13610, AT4G33860, NAC025, NHD1, AT5G59130, AT4G00090, SCPL7,
AT2G45860, AT4G15080, AT1G02460, AT2G28130, EMB2279, AT2G18480, AT5G16420, AT1G22190, AT2G14070, AT4G14740, AT4G20800, RLK4, APX3, CUC3, TBL39, AT1G61460, AT1G74360, AT1G48070, TSD2, SERAT2;1, FAR6, AT5G64552, WIT1, AT3G50570, CYP86A1,
ABI4, RNS2, AT3G63020, UBP17, RALFL20, AT1G54600, AT1G17744, SAG101, AT5G24010, PP2-A11, CBL10, MAP1B, LAC5, AMT1;2, arpc2b, AT5G35370, SAG13, ORP4A, SHN1, AT1G10740, AT2G43150, AT3G21781, AT4G37180, AT1G55430, AT1G31950,
FUT13, TMKL1, EMB2758, AT1G14490, GTE2, AT1G10417, AT1G19010, AT1G65830, AT1G31080, AT1G56490, J11, RLP34, SGB1, AAP3, MYB4R1, KAS III, AT1G71970, CYP71B19, AT5G17380, AT5G13940, RD21A, AT1G70680, CYCT1;1, PMI1, AT3G56030,
AT1G62070, AT2G35470, AT5G13810, AT5G39520, AT5G02970, AGP24, VSP1, AT1G66810, AT1G53820, PRL1, ABCB19, ASHH3, AT4G29580, AT5G43550, PYRB, AT4G21970, AT3G42178, AT5G46060, EDA6, AT4G32930, SWEETIE, AT1G30910, CBL9, AT5G10946, AT5G64160,
AT5G22730, AT3G14250, AT3G56330, XW6, EXLB1, AT2G38800, LHCB4.1, FRO3, PUMP1, SEP4, AT3G49980, AT5G59400, AT1G51890, MIR447b, CLE17, LOH2, AT3G20220, NSP5, AT3G26460, AT1G78030, FAP2, AT2G14550, AT3G57280, AT3G22800, AT5G60350,
RAP2.10, AT3G50900, AT1G26790, AT5G49448, AT1G26921, CHX23, AT5G03435, AT3G49070, AT1G30700, AT3G62950, HEC3, RMI1, RGP4, CIPK9, VIK, AT1G34020, CTF2B, VEL2, AT5G41810, AT4G19740, ZFP3, AT4G24350, APC1, AT3G12835, AT4G19110,
AT5G02940, SBE2.2, MSS1, XBAT31, AT4G12680, AT3G09550, AT1G43886, NAC070, SSL3, AT1G30200, MIR167c, AT2G29670, AT5G38940, AT3G49307, AT3G29577, AT5G23970, AT3G13510, AT3G58430, AT1G07560, AT5G22430, DGK4, CYP71B23, AT3G17190, COBL1, GH9B14,
CPL1, AT3G10510, GRX4, TBL8, AT1G23150, AT5G67385, AMY2, RHA1B, AT1G34100, SCL3, AT5G22180, CYP707A3, AT4G21870, AT4G16220, AT1G49000, AT1G31550, AT5G14495, BGAL12, NF-YA2, AT1G65000, YSL2, CML11, AT4G36515, MIR395a, IMPA-5,
SKD1, AT4G16267, AT3G08020, AT1G72780, AT3G46080, COL5, AT3G51130, SPL8, GlcNAc1pUT1, AT4G19520, ROPGEF10, AT4G39670, FH8, AT5G12850, AT1G44835, ADR1-L2, NGA3, PEPC1, SRP2, AT5G59050, WRKY75, AT2G36835, BAM1, AT5G35753, AT3G12440,
MBD6, AT1G49470, ESC, UGT76E2, AT3G57950, AT5G49120, TPR7, AT1G61420, JAR1, 4CL2, AT5G14890, AT5G56790, NDB2, GPAT6, DOX1, AT5G47440, ABCB2, LAS, WRKY6, AT2G27130, AT1G26950, MYB16, AT1G11860, CYP86A4, PCFS4,
AT1G52990, AT1G58055, ZF2, AT5G38850, UMAMIT46, LPR1, AT2G34010, NQR, AT1G75710, LAS1, RNR2A, AT2G36916, AT5G57040, ARC5, HAI2, FRU, PLDALPHA3, AT1G26890, IDD5, AT5G62620, EIN2, AT3G07200, NIT2, FAB1A, AT1G68240,
ELF5A-1, STP4, CRF7, AT4G19430, CNGC16, AT3G57720, ABCB3, CHX27, AT4G20220, AT2G04047, LHCB2.3, IAA18, AT3G48209, DUF4, AT1G08230, IDD4, RSH4, AT4G34480, AT2G25737, AT2G18890, ISA1, AT2G14980, AT2G46550, AT1G21975, DUF7,
AT5G13181, chr31, AT1G52696, AT1G75050, AT5G37690, SOS3, AT4G16640, AT5G27510, AT1G06640, AT2G19890, AT3G60690, PUT2, AT1G11070, AT5G10890, CSY2, MYB23, AT4G10400, URH2, MYBR1, AT1G75460, AT5G14900, AT5G35110, MAN2, AT5G42635, BLH1,
AT2G28920, UGT75B2, AT5G47229, ASL9, AT4G39290, AGL51, AT4G23440, AT3G45470, AT3G26580, ABCG40, AO4, AT1G70030, AT4G11900, ORA59, LOG2, NADP-ME1, AT3G28412, AT1G12030, CYP91A2, GATA5, ADF3, AT3G22160, AT5G04780, AT4G22030, BGLU2,
KOR2, AT5G07600, ABCB4, AT2G03270, AT5G01090, GH9C2, AT4G34380, AT2G43890, GLR3.3, HB2, YSL7, STO, AT4G09130, AT4G20930, AT5G53010, PHS2, AT5G20500, HAT3, AT5G65166, AT4G11745, PPH, AT5G53486, AT2G30100, KAI2, AT1G78400,
AT2G03550, VIP1, AT1G26761, AT5G20181, AT1G73850, AT3G17110, AT1G75800, AT2G39020, BSL2, QS, SYP52, AT1G72880, AT3G44770, AT3G07700, AMT1;1, AT2G33320, AT1G35143, AT3G57810, AT2G38180, AT1G63010, CYP707A2, AT4G10500, MYB36, AT3G27540, LOX6,
AT1G15770, AT5G23989, AT5G04386, AT1G76020, AT1G36210, AT2G34835, BTI2, TAT7, CYP98A3, AT3G15350, AT5G53500, OFP7, UGT71B5, AT4G09745, CID9, PRK, AT3G05400, AT3G09505, PLC9, AT3G48970, ERCC1, CDA1, AT5G62370, AT1G79420, AT2G42550,
AT5G40460, AT4G00700, AT2G15270, PGAZAT, ZF14, LUP2, AT4G02120, AT3G13430, AT1G26590, AT3G22150, AT5G55950, AT4G35837, LHT7, AT4G35240, AT1G67000, AT4G00840, AT5G49280, AT1G09410, COL1, AT3G22290, AT1G53815, MYB48, AT4G17900, PIS2, AT3G50751,
MYB117, GLK2, AT2G42860, AT5G66670, AT2G30300, AT3G51700, AT5G14790, ABCF1, AT1G22120, AT2G27980, AT4G16190, BLH3, RLP11, BEL1, SBP1, GA1, AT5G16990, AT5G02502, CHX6B, SHH1, VDD, AT4G32440, UGT72E1, CBF1, HA4,
AT5G19900, MYB107, AT3G58280, APY1, AT5G35340, AT2G42660, AT5G40450, AT5G17720, BPS2, AFP1, NRT2.2, AT3G45680, COP1, AT4G27340, LCR15, AT1G43610, AT3G30280, SGS3, AT1G05675, TRM27, AT2G16881, AT2G30220, AT5G24810, AT3G62630, AT1G80120,
RAP2.2, AT5G17840, ERO1, SDH8, AT2G19200, VLN2, SHP1, AT5G45640, AT1G21950, AT5G43180, AT4G02465, AT5G25425, AT3G13898, AT4G19150, AT3G13672, CEV1, AFO, AT3G41761, AT3G24480, AT5G27715, CBF4, KEA1, AT1G71870, AT5G28463, AT3G10190,
ALN, MYB72, SBP2, AT5G03330, AT3G23460, AT4G13630, AT2G44710, AT2G39420, AT3G06310, AT3G03880, SDD1, HB40, UBP20, AT4G26830, AT1G44970, PFD5, AT1G29640, BGAL8, AT5G44660, AT4G04957, AT4G12010, AT2G43745, DREB2A, AT1G34060, AT3G04500,
AT1G34110, AT1G77750, AT1G29090
